Brugada syndrome 1
Rattus norvegicus, Alliance of Genome Resources disease annotations

A Brugada syndrome that has material basis in heterozygous mutation in the SCN5A gene on chromosome 3p22.

Identifier: DOID:0110218
Synonyms: BRGDA1; right bundle branch block, St segment elevation, and sudden death syndrome
Parent terms: is a Brugada syndrome; is a autosomal dominant disease
Evidence codes: IEA electronic annotation

Associated genes (1):
- Scn5a (sodium voltage-gated channel alpha subunit 5): implicated via orthology, IEA based on SCN5A (Hsa), Scn5a (Mmu)
